Organism: Homo sapiens
Source: Rat Genome Database disease ontology annotations
Evidence codes: EXP inferred from experiment; IAGP association of genotype and phenotype

Genes annotated directly (2):
- GRHL3 (grainyhead like transcription factor 3): EXP from CTD; IAGP from ClinVar; IAGP from OMIM; 6 more
- CFAP57 (cilia and flagella associated protein 57): IAGP from ClinVar PMID:25741868

Disease: Van der Woude Syndrome 2
Identifier: DOID:9008934
Synonyms: GRHL3-RELATED CONDITION; VWS2
Parent terms: is a Van der Woude syndrome
